# valyl-tRNA aminoacylation

Organism: Saccharomyces cerevisiae S288C
Source: Gene Ontology annotations
Aspect: biological process
Evidence codes: IBA biological aspect of ancestor; IDA direct assay; IEA electronic annotation

The process of coupling valine to valyl-tRNA, catalyzed by valyl-tRNA synthetase. The valyl-tRNA synthetase is a class-I synthetase. The activated amino acid is transferred to the 2'-OH group of a valine-accetping tRNA. The 2'-O-aminoacyl-tRNA will ultimately migrate to the 3' position via transesterification.

Genes annotated directly (1):
- VAS1 (valine--tRNA ligase): involved in, IDA PMID:782885; IEA; IBA

Identifier: GO:0006438
Parent terms: is a tRNA aminoacylation for protein translation
